Relations of Homo sapiens POU3F3 in curated interaction databases, through Pathway Commons

POU3F3 interacts with ALDH1A3 (BioGRID) [PMID 33961781]; ANXA8 (BioGRID) [PMID 33961781]; BMI1 (IntAct) [PMID 34316702]; CAV1 (IntAct) [PMID 17353931]; CRABP2 (BioGRID) [PMID 33961781]; EWSR1 (BioGRID) [PMID 33961781]; GRHL1 (IntAct) [PMID 35013237]; IVL (BioGRID) [PMID 33961781]; POU3F4 (HPRD) [PMID 9105675]; POU5F1 (BioGRID) [PMID 33961781]; PPP1R15A (IntAct/HPRD) [PMID 16169070]; PSMD10 (BioGRID) [PMID 33961781]; RBMXL1 (BioGRID) [PMID 33961781]; RNF4 (BioGRID) [PMID 29180619]; RYBP (IntAct) [PMID 34316702]; S100A2 (BioGRID) [PMID 33961781]; SERPINB4 (BioGRID) [PMID 33961781]; SOX10 (HPRD) [PMID 16582099]; SOX11 (HPRD) [PMID 9632656]; SOX8 (HPRD) [PMID 16582099]; TYMP (BioGRID) [PMID 33961781].